Organism: Homo sapiens
Source: Harmonizome dataset GeneRIF Biological Term Annotations
Set type: biological term
Association: gene-biological term associations from literature-supported statements describing functions of genes
Measurement: association by literature curation

Genes (13):
- HMOX1 (heme oxygenase 1)
- ASIC1 (acid sensing ion channel subunit 1)
- MT2A (metallothionein 2A)
- PTPA (protein phosphatase 2 phosphatase activator)
- HRG (histidine rich glycoprotein)
- HIF1A (hypoxia inducible factor 1 subunit alpha)
- SNCA (synuclein alpha)
- PLAT (plasminogen activator, tissue type)
- UBE2D1 (ubiquitin conjugating enzyme E2 D1)
- HFE (homeostatic iron regulator)
- TFR2 (transferrin receptor 2)
- NDRG1 (N-myc downstream regulated 1)
- FECH (ferrochelatase)

Gene list: chelation
